Disease: autosomal dominant intellectual developmental disorder 42
Species: Mus musculus
Database: Alliance of Genome Resources disease annotations
Description: An autosomal dominant intellectual developmental disorder that has material basis in an autosomal dominant mutation of the GNB1 gene on chromosome 1p36.33.
Identifier: DOID:0070072
Synonyms: autosomal dominant mental retardation 42; autosomal dominant non-syndromic intellectual disability 42; GLOBAL DEVELOPMENTAL DELAY-NEURO-OPHTHALMOLOGICAL ABNORMALITIES-SEIZURES-INTELLECTUAL DISABILITY SYNDROME; INTELLECTUAL DISABILITY, AUTOSOMAL DOMINANT 42; MRD42
Parent terms: is a autosomal dominant intellectual developmental disorder
Evidence codes: IEA electronic annotation

Associated genes (1):
- Gnb1 (guanine nucleotide binding protein (G protein), beta 1): implicated via orthology, IEA based on GNB1 (Hsa)
